SEC14L3 (Homo sapiens): relations recorded in curated interaction databases

SEC14L3 interacts with CIT (BioGRID) [PMID 31586073]; DLG1 (IntAct) [PMID 29144123, 30126976]; PRC1 (BioGRID) [PMID 31586073]; SEC14L2 (IntAct/BioGRID) [PMID 28514442, 33961781]; SEC14L4 (IntAct/BioGRID) [PMID 28514442, 33961781].